# GOBP_FATTY_ACID_OMEGA_OXIDATION

Organism: Mus musculus
Source: MSigDB 2026.2.Mm, GO biological process

fatty acid omega-oxidation

Members (6):
Cyp4v3 Adh4 Cyp4f15 Cyp4f18 Adh7 Adh5

Exact source: GO:0010430
